protein autoprocessing
Aspergillus nidulans FGSC A4, Gene Ontology annotations

Processing which a protein carries out itself. This involves actions such as the autolytic removal of residues to generate the mature form of the protein.

Identifier: GO:0016540
Parent terms: is a protein processing
Aspect: biological process
Evidence codes: IEA electronic annotation

Genes annotated directly (2):
- PSD2: involved in, IEA
- ANIA_00910 (phosphatidylserine decarboxylase 1): involved in, IEA
